Organism: Danio rerio
Source: Alliance of Genome Resources disease annotations
Evidence codes: IEA electronic annotation

Associated genes (4):
- pth1a (parathyroid hormone 1a): marker via orthology, IEA based on PTH (Hsa)
- pth1b (parathyroid hormone 1b): marker via orthology, IEA based on PTH (Hsa)
- vdra (vitamin D receptor a): implicated via orthology, IEA based on VDR (Hsa)
- vdrb (vitamin D receptor b): implicated via orthology, IEA based on VDR (Hsa)

Further genes annotated to more specific terms (64):
- abcg2a (ATP-binding cassette, sub-family G (WHITE), member 2a)
- abcg2d (ATP binding cassette subfamily G member 2 (JR blood group))
- aldh1a2 (aldehyde dehydrogenase 1 family, member A2)
- arvcfa (ARVCF delta catenin family member a)
- arvcfb (ARVCF delta catenin family member b)
- casr (calcium sensing receptor)
- ccnd1 (cyclin D1)
- cdc45 (CDC45 cell division cycle 45 homolog (S. cerevisiae))
- cdc73 (cell division cycle 73, Paf1/RNA polymerase II complex component, homolog (S. cerevisiae))
- chrd (chordin)
- crkl (CRK like proto-oncogene, adaptor protein)
- dicer1 (dicer 1, ribonuclease III)
- dock1 (dedicator of cytokinesis 1)
- dvl1a (dishevelled segment polarity protein 1a)
- dvl1b (dishevelled segment polarity protein 1b)
- ednraa (endothelin receptor type Aa)
- ednrab (endothelin receptor type Ab)
- eng (endoglin)
- ess2 (ess-2 spliceosome associated protein)
- fgf8a (fibroblast growth factor 8a)
- fgf8b (fibroblast growth factor 8b)
- foxn1 (forkhead box N1)
- gata3 (GATA binding protein 3)
- gcm2 (GCM transcription factor 2)
- hoxa3a (homeobox A3a)
- kat6a (lysine acetyltransferase 6A)
- kl (klotho)
- mapk1 (mitogen-activated protein kinase 1)
- med15 (mediator complex subunit 15)
- men1 (multiple endocrine neoplasia I)
- mrpl15 (mitochondrial ribosomal protein L15)
- mrpl40 (mitochondrial ribosomal protein L40)
- mt-atp6 (ATP synthase 6, mitochondrial)
- myca (MYC proto-oncogene, bHLH transcription factor a)
- mycb (MYC proto-oncogene, bHLH transcription factor b)
- ndst1a (N-deacetylase/N-sulfotransferase (heparan glucosaminyl) 1a)
- ndst1b (N-deacetylase/N-sulfotransferase (heparan glucosaminyl) 1b)
- pi4kaa (phosphatidylinositol 4-kinase, catalytic, alpha a)
- pi4kab (phosphatidylinositol 4-kinase, catalytic, alpha b)
- pin1 (peptidylprolyl cis/trans isomerase, NIMA-interacting 1)
- plxnd1 (plexin D1)
- prickle1a (prickle homolog 1a)
- prickle1b (prickle homolog 1b)
- prodhb (proline dehydrogenase (oxidase) 1b)
- ptger2a (prostaglandin E receptor 2a (subtype EP2))
- ptgs2a (prostaglandin-endoperoxide synthase 2a)
- ptgs2b (prostaglandin-endoperoxide synthase 2b)
- slc25a1a (solute carrier family 25 member 1a)
- slc25a1b (slc25a1 solute carrier family 25 member 1b)
- snap29 (synaptosome associated protein 29)
- tango2 (transport and golgi organization 2 homolog (Drosophila))
- tbce (tubulin folding cofactor E)
- tbx1 (T-box transcription factor 1)
- tgfbr2a (transforming growth factor beta receptor 2a)
- tgfbr2b (transforming growth factor beta receptor 2b)
- tnfrsf11b (tumor necrosis factor receptor superfamily, member 11b)
- trappc10 (trafficking protein particle complex subunit 10)
- trmt2a (tRNA methyltransferase 2A)
- trmt2b (tRNA methyltransferase 2B)
- trpv6 (transient receptor potential cation channel, subfamily V, member 6)
- ufd1l (ubiquitin recognition factor in ER associated degradation 1)
- vegfaa (vascular endothelial growth factor Aa)
- vegfab (vascular endothelial growth factor Ab)
- znf366 (zinc finger protein 366)

Disease: parathyroid gland disease
An endocrine system disease that is located in the parathyroid gland.
Identifier: DOID:11201
Synonyms: disease of parathyroid glands; Parathyroid Disease; parathyroid diseases; Parathyroid Disorder; parathyroid disorders
Parent terms: is a endocrine system disease
Child terms with annotated genes: hypoparathyroidism (50); hyperparathyroidism (21); Parathyroid Neoplasms (2)
